# Sevelamer

Organism: Homo sapiens
Source: DSigDB
Evidence: text mining of abstracts

Genes named with it (3):
- FGF23 (fibroblast growth factor 23): PMID 20689328, 20689328, 23807650, 23594676, 23594676, 23599381
- ALB (albumin): PMID 20438539, 24015307, 20203163, 20609185, 20736253, 20736253
- PTH (parathyroid hormone): PMID 21555393, 21543020, 24557989, 21253777, 20689328, 20667990
